Organism: Mus musculus
Source: Gene Ontology annotations
Aspect: biological process
Evidence codes: IDA direct assay

Genes annotated directly (1):
- Cdc20 (cell division cycle 20): involved in, IDA PMID:32666501

Further genes annotated to more specific terms (7):
Cit Anapc2 Apc Tacc3 Cdc27 Anapc1 Bub1b

GO term: metaphase/anaphase transition of cell cycle
The cell cycle process in which a cell progresses from metaphase to anaphase as part of the cell cycle.
Identifier: GO:0044784
Parent terms: is a regulation of sister chromatid segregation; is a cell cycle phase transition
Child terms with annotated genes: metaphase/anaphase transition of mitotic cell cycle (7); metaphase/anaphase transition of meiotic cell cycle (1)
